# CPSF3L

Organism: Homo sapiens
Source: miEAA, NPInter mature

microRNAs (63):
hsa-miR-372-3p, hsa-miR-339-5p, hsa-miR-140-3p, hsa-miR-302a-3p, hsa-miR-3666, hsa-miR-3681-3p, hsa-miR-1197, hsa-miR-96-5p, hsa-miR-1271-3p, hsa-miR-301b-3p, hsa-miR-375-3p, hsa-miR-665, hsa-miR-302e, hsa-miR-374b-3p, hsa-miR-384, hsa-miR-520e-3p, hsa-miR-212-5p, hsa-miR-130a-3p, hsa-miR-4306, hsa-miR-520b-3p, hsa-miR-493-5p, hsa-miR-185-3p, hsa-miR-6504-3p, hsa-miR-520d-5p, hsa-miR-147b-3p,
hsa-miR-3129-5p, hsa-miR-874-3p, hsa-miR-1226-3p, hsa-miR-199b-5p, hsa-miR-326, hsa-miR-4295, hsa-miR-5195-3p, hsa-miR-100-5p, hsa-miR-335-3p, hsa-miR-376a-3p, hsa-miR-216a-3p, hsa-miR-668-3p, hsa-miR-3064-3p, hsa-miR-10b-3p, hsa-miR-376b-3p, hsa-miR-520a-5p, hsa-miR-454-3p, hsa-miR-1224-3p, hsa-miR-182-3p, hsa-miR-370-3p, hsa-miR-23b-3p, hsa-miR-330-3p, hsa-miR-205-5p, hsa-miR-520c-3p, hsa-miR-149-3p,
hsa-miR-499a-3p, hsa-miR-10a-3p, hsa-miR-361-3p, hsa-miR-374a-3p, hsa-miR-373-3p, hsa-miR-409-5p, hsa-miR-7-2-3p, hsa-miR-130b-3p, hsa-miR-199a-5p, hsa-miR-301a-3p, hsa-miR-302b-3p, hsa-miR-4644, hsa-miR-302d-3p
